# detection of lipopolysaccharide

Organism: Rattus norvegicus
Source: Gene Ontology annotations
Aspect: biological process
Evidence codes: IBA biological aspect of ancestor; ISO sequence orthology; ISS sequence or structural similarity

The series of events in which a lipopolysaccharide stimulus is received by a cell and converted into a molecular signal. Lipopolysaccharide is a major component of the cell wall of gram-negative bacteria.

Genes annotated directly (2):
- Nr4a1 (nuclear receptor subfamily 4, group A, member 1): involved in, ISS; ISO
- Tlr4 (toll-like receptor 4): involved in, ISS; IBA; ISO

Genes annotated directly: involved in, ISO (4):
Casp4, Ly96, Scarb1, Trem2

Identifier: GO:0032497
Synonyms: detection of LPS
Parent terms: is a detection of molecule of bacterial origin; is a response to lipopolysaccharide
